Organism: Mus musculus
Source: Gene Ontology annotations
Aspect: biological process
Evidence codes: IDA direct assay; IEA electronic annotation

Genes annotated directly (5):
- Fos (Fos proto-oncogene, AP-1 transcription factor subunit): involved in, IEA
- Jun (Jun proto-oncogene, AP-1 transcription factor subunit): involved in, IEA
- Slc39a4 (solute carrier family 39 (zinc transporter), member 4): acts upstream of or within, IDA PMID:15358787
- Slc39a5 (solute carrier family 39 (metal ion transporter), member 5): acts upstream of or within, IDA PMID:15358787
- Tnfrsf11a (tumor necrosis factor receptor superfamily, member 11a, NFKB activator): involved in, IEA

GO term: cellular response to zinc ion starvation
Any process that results in a change in state or activity of a cell (in terms of movement, secretion, enzyme production, gene expression, etc.) as a result of deprivation of zinc ions.
Identifier: GO:0034224
Synonyms: cellular response to zinc ion limitation; cellular response to zinc starvation
Parent terms: is a cellular response to starvation; is a response to zinc ion starvation
